Organism: Mus musculus
Source: Enrichr library TargetScan microRNA 2017
Set type: predicted targets of a microRNA
Resource: http://www.targetscan.org/

Genes (1131):
6430548M08Rik, Aak1, Abca1, Abcc1, Abcd2, Abcd3, Abcg2, Abhd2, Abl2, Abtb2, Abtb3, Acadm, Acadsb, Acbd5, Acer3, Acly, Acot11, Actc1, Adam9, Adamts15, Adamts1, Adamts6, Adat2, Adcy1, Adgrg5,
Adgrl1, Ado, Aff4, Agfg2, Ago1, Agps, Aida, Alcam, Aldh1a2, Aldh3a2, Alg1, Alg9, Alpk3, Amer1, Ank, Ank2, Ankfy1, Ankib1, Ankrd11, Ankrd22, Ankrd28, Ankrd34b, Ankrd34c, Ano6, Apbb2,
Apc, Aph1b, Apool, Appl1, Arf1, Arf6, Arfgef2, Arhgap12, Arhgap32, Arhgap5, Arhgef9, Arid1b, Arih1, Arl6ip1, Arpin, Arpp19, Arpp21, Arrdc3, Artn, Asb4, Asb8, Ascc3, Asxl3, Atg101, Atg14,
Atg4b, Atosa, Atp2c1, Atp5if1, Atp5mc3, Atp6v1d, Atp6v1g1, Atp8b1, Atpaf1, B3galt1, B3glct, B3gnt5, Bach2, Bag3, Baz1a, Bbs1, Bccip, Bcl2l11, Bcl2l13, Bcl2l2, Bclaf3, Bend4, Bend6, Bhlhe41, Bicral,
Bmi1, Bmp3, Bmp8a, Bpnt2, Brcc3, Brms1l, Brwd1, Bsn, Bspry, Btf3l4, C11ORF71, C12ORF74, C12ORF76, C14ORF2, C15ORF48, C17ORF75, C18ORF25, C18ORF32, C1ORF21, C1qtnf7, C20ORF202, C21ORF91, C2ORF71, C3ORF38, C3ORF58,
C5ORF38, C6ORF136, C8ORF82, C9ORF3, C9ORF43, C9ORF47, C9ORF66, Ca13, Ca5b, Cacnb2, Cacnb4, Cacng2, Cadps2, Caln1, Caml, Camsap1, CAPN14, Cav1, Cbfa2t2, Cbx6, Cc2d1b, Ccbe1, Ccdc141, Ccdc152, Ccdc170,
Ccdc186, Ccdc50, Ccdc71l, Ccdc7a, Ccdc85c, Ccdc92, Ccn2, Ccng2, Cd28, Cd33, Cd44, Cd47, Cd55, Cdcp1, Cdhr1, Cdr1, Cemip2, Cend1, Cenpo, Cep135, Cep85l, Cetn2, Cfl2, Chd2, Chdh,
Chic1, Chl1, Chrna3, Chrna4, Chrna7, Chst3, Ciao2a, Cipc, Cldn19, Cldn5, Clec12b, Clec16a, Clec3a, Clec7a, CLLU1, Clock, Clpb, Clptm1l, Cnep1r1, Cnga2, Cnksr3, Cnot1, Cnot4, Cnst, Cntrl,
Coa5, Cog5, Col19a1, Col4a6, Colq, COMMD3-BMI1, Copb2, Corin, Cox11, Cpm, Cpne8, Cps1, Cpsf2, Cpsf6, Creb3l2, Creb5, Crebzf, Cript, Cripto, Crkl, Crtc1, Csgalnact2, Csnk1a1, Csnk1g1, Csnk1g3,
CT62, CTAGE1, Ctla4, Ctns, Ctsf, Ctss, Cttnbp2nl, Cul3, Cwf19l2, Cxcl9, Cxcr5, CXORF36, Cyp19a1, Cyp2s1, Cyp39a1, Cystm1, Cyth3, D5Ertd579e, D630045J12Rik, Daam2, Dab2, DAZ1, DAZ2, DAZ3, DAZ4,
Dazl, Dbf4, Dcaf12, DCAF16, Dcaf7, Dcp2, Dctn5, Dcun1d2, Dcun1d5, Dcx, Ddhd2, Ddit4l, Ddo, Ddx3x, Dek, Dennd10, Dennd6a, Dgke, Dgkq, Dhcr7, Diaph2, Dicer1, Dido1, Dio2, Diras2,
Dlg3, Dnajb4, Dnajc16, Dnal1, Dnali1, Dnm3, Dok6, Dpy19l3, Dpys, Drc8, Dtna, Dusp3, Dvl3, Dync1li2, Dync2i2, Dynll2, E2f3, Ebf1, Edem3, Eeig2, Ehd4, Ehf, Eif1ad, Eif4e, Elavl1,
Elf1, Elk4, Elmo1, Elovl6, Emb, Enah, Entpd7, Hlf, Epb41l1, Epc2, Epha3, Epm2aip1, Eps8, Ercc4, Erich1, Erlin2, Ermap, Esco2, Etnk1, Eya4, Trf, Fads2, Faf2, Fam107b, Fam117b,
Fam120c, Fam13a, Fam20b, Fam53b, Fam53c, Fam78a, Fam98b, Fancf, Far1, Fasl, Fat3, Fbp2, Fbxo31, Fbxw2, Fcrlb, Fgd4, Fgfr1op2, Fhl5, Fiz1, Flg2, Flrt2, Flrt3, Fmo2, Fmr1, Fndc3b,
Foxh1, Foxl1, Foxn2, Foxn3, Fpgt, Frem1, Frmd6, Frrs1l, Frs2, Frzb, Fsd1l, Fshr, Fstl1, Fubp3, Fut8, Fut9, Fxr1, Fyb1, Fyttd1, Gab1, Gabarapl2, Gabrb2, Gabrg1, Gad1, Galnt15,
Galnt6, Gapvd1, Garem2, Garin5b, Gata3, Gca, Gcc2, Gclm, Gcsam, Gdap1, Gdf11, Gfra1, Gins4, Gja3, Gk5, Gle1, Glp1r, Glrb, Glyctk, Cycs, Gm14569, Gmeb2, Gnai3, Golga5, Golph3,
Gpat4, Gpc5, Gpkow, Gpr158, Gpr17, Gpr85, Gpsm1, Gpsm2, Grb10, Gria4, Grin2a, Grin3a, Grsf1, Gspt1, Gtf3c2, Gtf3c3, Gtf3c4, Gtpbp1, Guca1b, Gulp1, Gypa, Gzmb, H2ax, Habp2, Hapln1,
Hbs1l, Hcfc2, Hdac2, Hdx, Hemk1, Heph, Hif3a, Hint1, Hipk1, Hmgb1, Hnf4g, Hnrnph3, Cpd, Hoxb13, Hp1bp3, Hs2st1, Hs6st3, Hsf2bp, HSFY1, Hsfy2, Htr1f, Hycc1, Hycc2, Ibsp, Ica1l,
Ice2, Ift57, Igf1, Igf2bp3, Igfbp3, Igfbpl1, Il13ra1, Impg2, Ino80d, Ints7, Ipo8, Ipo9, Ipp, Ippk, Iqsec1, Irak1, Ireb2, Irf2bp2, Itch, Itgb1, Itgb3bp, Itih5, Itm2b, Itsn2, Jade1,
Jade3, Jak1, Jarid2, Jmy, Jrkl, Kalrn, Kbtbd3, Kbtbd6, Kbtbd8, Kcnab1, Kcng3, Kcnj13, Kcnk10, Kcnk15, Kcnk6, Kcnma1, Kcnn3, Kcnq3, Kcnq5, Kctd15, Kctd3, Kdm1a, Kdm1b, Kdm4c, Kdm6a,
Kdsr, KIAA0408, KIAA1147, Kif21a, Kif6, Klf12, Klhl14, Klhl42, Klhl5, KLLN, Kpna4, Kprp, Ksr2, Ky, Lancl1, Lancl2, Lifr, Lim2, Limch1, Lims1, Lmbr1, Lmx1a, Lnpk, Lonrf2, Lonrf3,
Lpar3, Lpgat1, Lratd1, Lrfn1, Lrp11, Lrp12, Lrrc55, Lrrfip2, Lrtm2, Lsamp, Lsm12, Ltbp2, Luc7l2, Lurap1l, Luzp2, Lypla1, Lyrm2, Macf1, Bap1, Manea, Map3k13, Map3k2, Map7, Map7d2, Map9,
Mapt, Marf1, Mastl, Mat1a, Mbnl1, Mbnl3, Mboat2, Mcf2l, Mcl1, Mcph1, Mcts1, Mdfic, Mdga1, Mdga2, Mdm4, Med13l, Mef2c, Megf10, Megf11, Mettl8, Mettl9, Mex3c, Mfap3, Mga, Mia2,
Mical3, Mid2, Mindy2, Mllt10, Mllt11, Mmp19, Mmp25, Mns1, Mnx1, Mob1b, Mob3b, Mon2, Mrpl22, Mrps18b, Mrps2, Msrb3, Mst1r, Msx2, Mtcl3, Mtm1, Mtmr9, Mtss1, Mtx3, Mxd1, Myh10,
Mylip, Mylpf, Mynn, Myo10, Myo5b, Myo6, Myorg, Myt1, Myt1l, N4bp1, N4bp3, Naa30, Naaladl2, Nacc2, Nadk2, Naf1, Nalf1, Nampt, Nanp, Nap1l3, Napg, Nav1, Ncmap, Ndc1, Ndfip2,
Ndor1, Necap2, Nedd4l, Neto2, Neu1, Nfatc2ip, Nfatc3, Nhs, Nid1, Nipsnap3a, Nme1, Nnt, Notch2, Nova1, Nox1, Nox4, Npat, Npffr2, Nphp3, Npy1r, Nr1h4, Nr2c2, Nr3c1, Nr5a1, Nras,
Nrbp2, Nrep, Nt5e, Ntrk2, Nts, Nucks1, Nufip2, Numa1, Nynrin, Oga, Ogt, Oit3, Olig3, Olr1, Onecut2, Opcml, Opn5, Oprk1, Or51e1, Ostm1, Otogl, Otud4, Otud7b, Oxr1, Oxtr,
P2ry13, Pabir1, Pabpc4l, Pag1, Pax3, Pax6, Pbk, Pcdh1, Pcdh7, Pcdhb12, Pcdhb7, Pcnp, Pdcd7, Pdcl, Pde10a, Pde5a, Pdhb, Pdhx, Pdk1, Pdpk1, Pdzd7, Pdzrn4, Peg3, Penk, Pex13,
Pex16, Pfdn1, Pfkfb2, Pglyrp4, Pgm2l1, Pgm3, Pgr, Phactr2, Phc3, Phf6, Phip, Pik3r3, Pimreg, Pip4p2, Pip5k1a, Pitpnb, Pja2, Pla2g4a, PLAC4, Plcxd3, Plekha1, Plekhg7-ps1, Plekhh1, Plekhh2, Plpp6,
Pnma8b, Pogk, Pogz, Poldip3, Polr1b, Polr3c, Pou1f1, Ppie, Ppil2, Ppm1a, Ppp1r15b, Ppp1r16b, Ppp1r9a, Ppp2r5d, Ppp3cb, Ppp3r2, Prg4, Prkaa2, Prkab2, Prkch, Prmt3, Prnd, Prpf38a, Prpf40a, Prpf4b,
Prr27, Prr29, Prrg1, Prss35, Prtg, Psapl1, Psip1, Psmd8, Psmf1, Ptar1, Ptchd1, Ptgdr, Ptgs1, Ptp4a1, Ptp4a2, Ptpn20, Ptpn3, Ptpn9, Ptprb, Ptprf, Pum2, Purb, Pwwp3b, Pxmp4, Qki,
Rab11fip2, Rab14, Rab18, Rab3b, Rab9b, Rad23b, Rad51b, Rala, Ralgapa1, Rap1a, Rap2b, Rapgef5, Raph1, Rars2, Rasd2, Rasgrp3, Rasgrp4, Rassf3, Rbbp4, Rbfa, Rbfox1, Rbfox2, Rbm14, Rbm33, Rbm41,
Rbm46, Rbms1, Rbmx2, Rcan2, Rcbtb1, Rcbtb2, Relch, Reps2, Rere, Rest, Rfx3, Rhbdl3, Rhoa, Rhobtb3, Ric1, Rimbp2, Rims1, Rims3, Ripk1, Rnd2, Rnf144b, Rnf149, Rnf6, Rnf7, Robo2,
Rock1, Rora, Rpap3, Rph3a, Rprd1a, Rps6ka4, Rras2, Rrp7a, Rsu1, Runx1, Runx1t1, Ryk, S1pr5, Sacm1l, Sc5d, Scaf11, Scara5, Cd36, Scfd2, Scn2b, Scrn1, Scrt2, Sec14l1, Sec14l2, Sec22c,
Sec24b, Sec61a1, Sec61a2, Sel1l, Selenot, Sema3c, Sema5a, Sephs1, Septin3, Serinc5, Serpina5, SERPINB3, Setbp1, SETD9, Sfxn5, Sgcd, Sgk1, Sgms2, Sh2d1a, Sh3bp5l, Sh3tc2, Shank2, She, Shisa6, Shoc2,
Shroom3, Siah2, Siral2, Six4, Skap2, Skida1, Slc12a4, Slc16a10, Slc16a4, Slc16a7, Slc19a3, Slc1a2, Slc1a3, Slc24a4, Slc25a30, Slc2a10, Slc2a2, Slc30a7, Slc33a1, Slc37a3, Slc39a10, Slc39a14, Slc40a1, Slc44a1, Slc46a1,
Slc5a3, Slc6a3, Slitrk4, Slitrk6, Smad3, Smarcad1, Smarcc1, Smarcd1, Smchd1, Smco3, Smg1, Smoc2, Snn, Snrpc, Snx16, Snx20, Snx30, Snx7, Socs5, Socs6, Son, Sorbs1, Sost, Sp100, Spast,
Spata6, Spcs3, Spin1, Spink5, Spry4, Spsb1, Sptbn1, Srsf1, Srsf3, Srsf7, Ssh2, Ssr1, Ssx2ip, St3gal1, St6gal2, St6galnac2, St8sia3, St8sia4, Stat3, Stat5b, Stk16, Stk24, Stk3, Stk39, Stk40,
Stn1, Stx1b, Stxbp5l, Sub1, Sugt1, Sulf1, Sumo2, Syngr2, Synpo, Synpo2, Synpr, Syp, Syt1, Syt9, Szt2, T, Taf1, Tanc2, Taok2, TAZ, Tbx3, Tc2n, Tenm4, Tent5d, Tex2,
Tfam, Tfap2b, Tfdp2, Tfeb, Tfec, Tgm2, Thbd, Thrb, Thsd4, Thumpd3, Tia1, Tiam2, Tigit, Timm10b, Tjp1, Tlcd4, Tlk1, Tll1, Tm9sf3, Tmcc1, Tmcc3, Tmed10, Tmem106b, Tmem117, Tmem127,
TMEM189-UBE2V1, Tmem207, Tmem220, Tmem236, Tmem254, Tmem33, Tmem44, Tmie, Tmtc1, Tmtc3, Tmub1, Tnks, Tnrc6b, Tnrc6c, Tomm20, Tor1aip2, Lcp1, TP63, TPD52L3, Tpm4, Trarg1, Trat1, Trdmt1, Trdn, Trhde,
Trib2, Trim13, Trim21, Trim27, Trim33, Trim35, Trim67, Trip11, Trmt6, Trps1, Tsc22d2, Tshz2, Tspyl1, Tspyl4, Tspyl5, Ttbk1, Ttk, Ttll7, Ttpa, Tuft1, Tulp4, Tusc3, Ube2d4, Ube2h, Ube2v1,
Ubl4a, Ubp1, Ubr1, Ubxn2b, Ucn2, Ufm1, Uhmk1, Ulk2, Unc119, Unc80, Unk, Unkl, Uqcrb, Usp37, Usp38, Usp6nl, Ust, UTP14C, Uty, Uvrag, Vamp4, Vamp7, Vat1l, Vav2, Vax1,
Vcan, Vcf1, Vcpip1, Vgll3, Vip, Wdfy3, Wdr20, Wdr36, Wdr7, Wdr82, Wdr89, Wiz, Wnt3a, Wtap, Xkr4, Xkr5, Xpr1, Xxylt1, Yaf2, Yes1, Ythdf3, Yy2, Zbtb1, Zbtb38, Zbtb41,
Zbtb44, Zc2hc1a, Zc3h12b, Zc3h12c, Zc3h12d, Zcchc24, Zdhhc15, Zdhhc2, Zdhhc20, Zdhhc21, Zdhhc22, Zfand1, Zfhx3, Zfp24, Zfp366, Zfp36l1, Zfp382, Zfp385b, Zfp516, Zfp652, Zfp653, Zfp661, Zfp74, Zfp768, Zhx3,
Zmiz1, ZNF275, ZNF324, ZNF398, Zswim7, Zxdb

Set: mmu-miR-878-5p
